# cortisone

Organism: Homo sapiens
Source: DSigDB
Evidence: PubChem bioassay activity

Targets (2):
- AR (androgen receptor): Potency 0.0301 uM; Ratio Potency (uM) 0.0337801 uM; Potency 0.0355 uM; Ratio Potency (uM) 0.0776062 uM
- NR3C1 (nuclear receptor subfamily 3 group C member 1): Potency 6.9167 uM; Potency 9.5205 uM; Potency 28.1838 uM
